Disease: Hantavirus Infections
Species: Homo sapiens
Database: Rat Genome Database disease ontology annotations
Description: Infections with viruses of the genus HANTAVIRUS. This is associated with at least four clinical syndromes: HEMORRHAGIC FEVER WITH RENAL SYNDROME caused by viruses of the Hantaan group; a milder form of HFRS caused by SEOUL VIRUS; nephropathia epidemica caused by PUUMALA VIRUS; and HANTAVIRUS PULMONARY SYNDROME caused by SIN NOMBRE VIRUS.
Identifier: DOID:9007533
Synonyms: Hantavirus Infection; Hantavirus infectious disease
Parent terms: is a Bunyaviridae Infections
Child terms with annotated genes: Hantavirus hemorrhagic fever with renal syndrome (11)
Evidence codes: IEP expression pattern; ISO sequence orthology

Genes annotated directly (2):
- ITGB3 (integrin subunit beta 3): ISO PMID:15886525
- MKI67 (marker of proliferation Ki-67): IEP PMID:21795350

Further genes annotated to more specific terms (10):
- IL33 (interleukin 33)
- IL2RA (interleukin 2 receptor subunit alpha)
- FOXP3 (forkhead box P3)
- ALB (albumin)
- IL33R (interleukin 33 receptor)
- APOC3 (apolipoprotein C3)
- HLA-DRB5 (major histocompatibility complex, class II, DR beta 5)
- IFNG (interferon gamma)
- CD163 (CD163 molecule)
- HLA-DRB1 (major histocompatibility complex, class II, DR beta 1)
